Disease: dilated cardiomyopathy 1EE
Species: Saccharomyces cerevisiae S288C
Database: Alliance of Genome Resources disease annotations
Description: A dilated cardiomyopathy that has material basis in mutation in the MYH6 gene on chromosome 14q11.2.
Identifier: DOID:0110453
Synonyms: CMD1EE
Parent terms: is a monogenic disease; is a dilated cardiomyopathy
Evidence codes: IEA electronic annotation

Associated genes (1):
- MYO1 (myosin 1): implicated via orthology, IEA based on MYH6 (Hsa), Myh6 (Mmu)
